# peripheral nervous system neoplasm

Organism: Homo sapiens
Source: Harmonizome dataset GWASdb SNP-Disease Associations
Set type: disease
Association: gene-disease associations by manual GWAS curation
Measurement: genetic association by data aggregation from genome-wide association and other genetic association studies

A nervous system cancer that is located_in the peripheral nervous system. (Human Disease Ontology, DOID_1192)

Genes (62):
BARD1 CASC15 LMO1 HACE1 HSD17B12 LIN28B SLC24A3 RSRC1 CPZ XPO4 DDX4 IKZF1 CALCOCO2 IL31RA DNAH7 LRRC69 TIAM1 ABCA12 MORC3 STIM2 SLC39A10 LRP1B DRD1 SPHKAP JARID2
STK4 PEX14 RPRD2 NXPH1 SKIC2 NR5A2 PNLIP SLC22A4 GLCCI1 ATF6 NRSN1 NKAIN3 UGT1A10 IRF4 TOX SH3YL1 ABCC13 SLC67A1-AS MAMDC2 LOC285768 DDAH1 SDK1 KCTD10 MED13L KCNK10
MMAB SLC38A9 UBE3B ARHGAP26 TTLL6 SFTA3 DLGAP1 PLSCR3 MSRA EXT1 MVK DGKI

Link: http://jjwanglab.org/gwasdb/gwasdb2/gwasdb2/go_trait/DOID:1192
